GO term: inositol tetrakisphosphate kinase activity
Species: Rattus norvegicus
Database: Gene Ontology annotations
Description: Catalysis of the reaction: inositol tetrakisphosphate + ATP = inositol pentakisphosphate + ADP.
Identifier: GO:0051765
Parent terms: is a phosphotransferase activity, alcohol group as acceptor; is a inositol phosphate kinase activity
Child terms with annotated genes: inositol-1,4,5,6-tetrakisphosphate 3-kinase activity (1); inositol-1,3,4,5-tetrakisphosphate 6-kinase activity (2); inositol-3,4,5,6-tetrakisphosphate 1-kinase activity (1); inositol-1,3,4,6-tetrakisphosphate 5-kinase activity (1)
Aspect: molecular function
Evidence codes: IBA biological aspect of ancestor

Genes annotated directly (1):
- Ipmk (inositol polyphosphate multikinase): enables, IBA

Further genes annotated to more specific terms (1):
- Itpk1 (inositol-tetrakisphosphate 1-kinase)
